# hypertrophic cardiomyopathy 12

Organism: Homo sapiens
Source: Alliance of Genome Resources disease annotations
Evidence codes: IAGP association of genotype and phenotype; IEA electronic annotation

A familial hypertrophic cardiomyopathy that has material basis in heterozygous mutation in the CSRP3 gene on chromosome 11p15.

Associated genes (1):
- CSRP3 (cysteine and glycine rich protein 3): implicated via orthology, IEA based on Csrp3 (Mmu) | implicated, IAGP

Identifier: DOID:0110318
Synonyms: cardiomyopathy familial hypertrophic 12; CMH12
Parent terms: is a familial hypertrophic cardiomyopathy
